Relations of Homo sapiens LRTM1 in MSigDB transcription factor motif sets, through Pathway Commons

LRTM1 has its expression controlled by FOXC1; FOXO4; MECOM; MEF2A; PITX2; POU3F2; POU6F1; REPIN1; RUNX2; TCF3; TP53; ZBTB18.